Organism: Homo sapiens
Source: Harmonizome dataset CCLE Cell Line Proteomics
Set type: cell line
Association: gene-cell line associations by differential expression of genes across cell lines
Measurement: protein expression by mass spectrometry

Genes (303):
RPS29, TRIM44, ARL4C, SCN11A, AAMDC, ZNF740, PGAP1, JAK3, HES1, MRPS26, NUFIP1, DCAF8L2, NELL2, GAB2, CDA, ATG13, CGREF1, TNFSF13B, ENY2, SNAPC4, TSC22D1, LTO1, SEC23IP, NKX2-1, TMEM65,
CYTH3, MTFP1, KRT6B, CLIP1, IBA57, CRIM1, EVL, USP42, COXFA4, GRHL2, PGAP6, ARL15, FBXO42, NID2, DDR1, KANSL1, ITFG2, TPMT, UBL3, KRT5, PLPP6, RAB11FIP3, CHORDC1, AK4, ALDH1A3,
EIF4G3, OSBPL6, TMED4, DHX57, IFT27, FLOT1, TNNC2, PRRC2A, SFXN1, HMGCL, ZFHX4, SRF, ZBTB11, FZD6, ERLEC1, PHKA2, BCLAF3, FGFR1, NFKBIE, VAMP3, HECA, SC5D, HNRNPH1, SNUPN, C1orf226,
DOLPP1, DNAJB9, INO80E, DHX9, GLUD2, RPS6, ANKRD46, EPHB4, CYBRD1, MRPL18, PPME1, TINAGL1, LASP1, TAF15, LRIG1, CLEC11A, RPL36AL, NRGN, FADD, PLCD1, CEACAM1, SNX27, FNIP1, CRIPT, ZWINT,
RPRD1A, RUVBL1, CYB5R1, COBL, ATP5ME, NSUN3, ZDHHC3, TPST1, BCL3, SLC4A2, SET, CFAP97, TPRKB, WDR13, PPM1A, CCN3, RNF213, GNAQ, NUTF2, DERL2, SLC38A12, FOXO1, NELFA, STK25, HPS5,
ERGIC3, EHHADH, ISOC1, PSMD14, BKGD, KRT6A, DOLK, VSNL1, PRKAR1A, ATIC, RABIF, NPEPL1, ATF7IP, DHRS1, POLG2, KCTD13, ARHGAP8, ARHGAP27, KIF2C, UBQLN2, FOXA1, SCAMP4, ATP1A4, MRPL20, VMA21,
CASZ1, FAM177A1, PRDX3, NUDT2, CHSY1, UFL1, DNM2, RPL17, PPIB, TIGAR, FLII, APOOL, MARF1, ERLIN2, SEZ6L2, OTX1, DVL1, PICALM, FAM20B, TBC1D22A, PTTG1IP, ZFYVE21, SRD5A3, FOSL1, CNGB1,
RPL32, SLC39A8, CERS2, ACSL3, FHL1, ANXA5, RPL6, ESRP2, MVB12A, PPP6R3, ATP5F1D, CERS4, COA1, KLHL13, ACOX3, MIMS1, PLEKHM2, GLDC, NDUFA13, KIF1A, SPATS2L, MCM3, HDGF, WDR46, PDLIM1,
RPS28, FABP7, MCEE, ACAD11, CCDC124, EIF6, FKBP15, POLE4, SORD, AMH, COQ3, SACK1D, TMEM181, MFN1, DHTKD1, CLASP1, UBQLN3, RAD21, GOLGA2, FAF1, EDC4, PUS7, SUV39H2, MRPS18A, RHBDD2,
NUDT21, GNPTG, MAN2C1, DNAJC13, YTHDF3, PAXX, PKP4, ASRGL1, FBXO4, ATP6V0D1, SOX13, CNPY4, AURKB, PTGES, MDM2, SEC61B, LRIG2, PRUNE1, FAHD2B, GGH, ELMO2, RAP1GAP2, ARHGEF10, UPF1, SMAD5,
GFUS, TRAK2, INPP1, HP1BP3, POLR3K, DDX39B, HNRNPH2, CHMP2A, ZNF496, ADSS2, FBLN1, EXOC3L4, BORCS5, ABL2, DNAL1, NAA10, DDX52, POFUT2, CAV1, ASB6, RNF216, POLR3C, SKA1, CNN2, CDC7,
CASP2, ELOVL5, AZI2, MIER3, POFUT1, IDI1, CPEB3, STRBP, TSFM, REEP4, MOCS1, FRK, OXCT1, GLCE, IGF2R, PPP2R5A, SRSF2, MFAP1, SMURF1, PTPRJ, CXADR, PCIF1, PUS3, MORF4L1, NHSL1,
FASTKD3, AMPD2, FBP1

Set: LN18_CENTRAL_NERVOUS_SYSTEM
Glioblastoma cell line (Cancer Cell Line Encyclopedia)
Link: https://depmap.org/portal/cell_line/LN18_CENTRAL_NERVOUS_SYSTEM
